# hsa-miR-296-3p

Organism: Homo sapiens
Source: DIANA-TarBase v9

Targets supported by CLASH (10):
MAP1S, RPUSD3, SF3B4, H2BC18, SEC63, GLUL, ADGRV1, H2BC4, NUDC, ZNF703

Targets supported by CLASH, PAR-CLIP (4):
- MT-ND2 (mitochondrially encoded NADH dehydrogenase 2)
- MT-ND4 (mitochondrially encoded NADH dehydrogenase 4)
- NUP210 (nucleoporin 210)
- PTMA (prothymosin alpha)

Targets supported by Chimeric fragments (2):
- REPIN1 (replication initiator 1)
- TFAM (transcription factor A, mitochondrial)

Targets supported by Chimeric fragments, PAR-CLIP (1):
- ARL6IP1 (ARL6 interacting reticulophagy regulator 1)

Targets supported by HITS-CLIP (368):
ABCA5, ABCB7, AFTPH, AKAP12, ALS2, AMER2, ANAPC7, ANK2, ANKIB1, AP2B1, APMAP, APOL2, ARF6, ARHGEF12, ARHGEF17, ARID1A, ASAP1, ASIC1, ATF7, ATF7-NPFF, ATRX, AXL, BACE1, BAIAP2, BCL6,
BLVRA, BOD1L1, BRD4, C2CD5, C5orf63, CACNA2D1, CAMK4, CAND1, CAPN15, CAPRIN1, CCT6A, CDC123, CDC42BPA, CDH1, CDH10, CDH11, CDH2, CDK19, CDV3, CENPO, CENPQ, CEP170, CEP76, CERS5, CFAP74,
CHST15, CLIP3, CNOT1, CNOT9, COG4, COL5A2, COLGALT1, COMMD10, COPB2, COPG1, CORO1A, CORO1C, CPAP, CPSF3, CRTC3, CSDE1, CSTF2, CTTN, CUEDC2, CUL2, CUL4B, CUTA, DAAM1, DAD1, DCAF6,
DCUN1D1, DCUN1D3, DDAH1, DHX33, DNAAF5, DNER, DOP1A, DOP1B, DSCAM, DYNC1H1, EDEM1, EFR3B, EGFR, EIF2AK1, EIF5B, EIF6, ELAPOR2, EMSY, ENSG00000260836, ENSG00000277971, ENSG00000285130, ERBIN, ERC1, ESAM, ESRP2,
EZH1, FAF2, FAM135A, FAM89B, FASN, FBXO11, FBXO38, FH, FHOD1, FKBP15, FLNB, FMNL2, FZR1, GAD1, GANAB, GATAD2B, GBA2, GNAL, GOLPH3L, GPBP1L1, GPR12, GPR3, GPX3, GRINA, GRM3,
GSN, GSTZ1, GTF2H3, GTF2I, GTF3C1, HAPSTR1, HCFC1, HECW1, HGS, HIPK1, HLTF, HSPA8, IGF2R, ING4, IPO9, IRS1, ISCA2, ITGAV, JOSD1, KCNH8, KDM6A, KIAA0319L, KIDINS220, KIF21A, KIF2A,
KLHL22, KMT5B, KPNA6, KPTN, LGALS1, LRRC4, LRRC7, LRRFIP1, MADD, MAML1, MAP1B, MAP6, MAP7D1, MAPKAPK2, MAPRE3, MAST3, MAST4, MDM4, MDN1, MED13, MEF2C, MFSD6, MITF, MKLN1, MKRN1,
MLEC, MOV10, MPPE1, MPRIP, MRPL3, MT-CO1, MYG1, MYO1C, MYO5A, NAA35, NAP1L4, NBAS, NCBP2AS2, NCK1, NCOA1, NCOA2, NCOR2, NDRG1, NECTIN1, NEDD4L, NEO1, NEURL4, NEUROD6, NFIB, NIPA2,
NME1, NME1-NME2, NOTCH1, NOVA2, NR2C1, NRBP1, NRCAM, NRP1, NUB1, NUCKS1, NUP62, OLFM1, OSTC, OXA1L, PABIR2, PABPC1, PABPC4, PAX2, PAXBP1, PCDH18, PFAS, PFKL, PHLPP1, PI4KA, PIEZO1,
PIGT, PJA2, PLCB1, PLP1, PLP2, PNPT1, POLQ, POLR2B, PPARD, PPM1E, PPP1R12A, PREPL, PRRC2A, PSMB2, PSMD1, PSMD2, PTK2, PTPRD, PTPRZ1, PUM1, PXN, PYGL, PYGO2, RAB21, RBFOX1,
RBM14, REV3L, RIC8B, RNF115, RNF145, RNF169, RNF213, RP2, RPS14, RPS17, RPS23, RPS6KB2, RRP12, RSRC2, RUFY2, SACK1G, SATB2, SCMH1, SCN1A, SCN2A, SCN3A, SCN8A, SEC16A, SEC22B, SEC24A,
SECISBP2L, SENP5, SEPHS2, SERF2, SETBP1, SHB, SIN3A, SIPA1L2, SIRAL1, SLC35A5, SLC4A8, SLC6A1, SLIT2, SLITRK1, SLN, SMAP1, SMARCAD1, SMC2, SMG9, SMNDC1, SOBP, SP1, SPG11, SQLE, SRRM1,
SS18, SSB, SSBP3, SSTR2, STK40, STMN1, STX6, STXBP5, SUCO, SUPT6H, SYT14, TACC2, TANC1, TANC2, TBR1, TBX2, TCF12, TCP1, THSD4, THUMPD1, TMEM101, TMEM209, TMOD2, TMOD3, TNPO2,
TOB2, TOP2A, TOP2B, TRAPPC8, TRIM2, TRIM37, TSKU, TTLL5, TXN2, UBAP1, UBAP2, UBE2R2, UBE3A, UBP1, UBQLN2, UBR5, UBTF, UHMK1, UPF1, USP10, USP22, USP32, UST, VAT1L, VPS13D,
VPS53, WARS1, WDFY3, WNK1, WNT5A, YAP1, YTHDC1, ZCCHC24, ZDHHC17, ZDHHC20, ZEB2, ZFHX3, ZKSCAN8P1, ZNF106, ZNF652, ZNF664, ZNF821, ZNRD2

Targets supported by HITS-CLIP, PAR-CLIP (63):
- ABI2 (abl interactor 2)
- ADGRL1 (adhesion G protein-coupled receptor L1)
- ARID5B (AT-rich interaction domain 5B)
- BICRAL (BICRA like chromatin remodeling complex associated protein)
- CDK8 (cyclin dependent kinase 8)
- CPNE1 (copine 1)
- EEA1 (early endosome antigen 1)
- EPRS1 (glutamyl-prolyl-tRNA synthetase 1)
- ETS1 (ETS proto-oncogene 1, transcription factor)
- FRS2 (fibroblast growth factor receptor substrate 2)
- GIGYF1 (GRB10 interacting GYF protein 1)
- GTF3C2 (general transcription factor IIIC subunit 2)
- HERC2 (HECT and RLD domain containing E3 ubiquitin protein ligase 2)
- HNRNPA2B1 (heterogeneous nuclear ribonucleoprotein A2/B1)
- IARS1 (isoleucyl-tRNA synthetase 1)
- JAK1 (Janus kinase 1)
- KDM2A (lysine demethylase 2A)
- KLHL42 (kelch like family member 42)
- KLHL9 (kelch like family member 9)
- KPNB1 (karyopherin subunit beta 1)
- LARP4 (La ribonucleoprotein 4)
- MARCHF7 (membrane associated ring-CH-type finger 7)
- MBNL1 (muscleblind like splicing regulator 1)
- MIDN (midnolin)
- MLLT3 (MLLT3 super elongation complex subunit)
- MSMO1 (methylsterol monooxygenase 1)
- MT-ND1 (mitochondrially encoded NADH dehydrogenase 1)
- NCOA6 (nuclear receptor coactivator 6)
- NF1 (neurofibromin 1)
- NFIC (nuclear factor I C)
- NUP160 (nucleoporin 160)
- PHLPP2 (PH domain and leucine rich repeat protein phosphatase 2)
- PIKFYVE (phosphoinositide kinase, FYVE-type zinc finger containing)
- PIP4K2A (phosphatidylinositol-5-phosphate 4-kinase type 2 alpha)
- PKN2 (protein kinase N2)
- POLK (DNA polymerase kappa)
- PRKAA1 (protein kinase AMP-activated catalytic subunit alpha 1)
- PTCH1 (patched 1)
- PTP4A2 (protein tyrosine phosphatase 4A2)
- SECISBP2 (SECIS binding protein 2)
- SESN3 (sestrin 3)
- SET (SET nuclear proto-oncogene)
- SIK3 (SIK family kinase 3)
- SINHCAF (SIN3-HDAC complex associated factor)
- SLC38A2 (solute carrier family 38 member 2)
- SMG7 (SMG7 nonsense mediated mRNA decay factor)
- SNRNP70 (small nuclear ribonucleoprotein U1 subunit 70)
- SOCS7 (suppressor of cytokine signaling 7)
- STRBP (spermatid perinuclear RNA binding protein)
- SUGT1 (SGT1 assembly cochaperone of MIS12 kinetochore complex)
- TAOK1 (TAO kinase 1)
- TENT5C (terminal nucleotidyltransferase 5C)
- TGFBRAP1 (transforming growth factor beta receptor associated protein 1)
- TNRC6C (trinucleotide repeat containing adaptor 6C)
- TP53INP1 (tumor protein p53 inducible nuclear protein 1)
- TRRAP (transformation/transcription domain associated protein)
- UBA2 (ubiquitin like modifier activating enzyme 2)
- UBAP2L (ubiquitin associated protein 2 like)
- VAMP2 (vesicle associated membrane protein 2)
- VDAC1 (voltage dependent anion channel 1)
- ZFAND4 (zinc finger AN1-type containing 4)
- ZNF384 (zinc finger protein 384)
- ZNFX1 (zinc finger NFX1-type containing 1)

Targets supported by HITS-CLIP, PAR-CLIP, qCLASH (2):
CDK12, RPRD2

Targets supported by HITS-CLIP, qCLASH (3):
EGLN1 NPAT THBS1

Targets supported by PAR-CLIP (839):
AACS, AAK1, ABL2, ACACA, ACBD3, ACOT7, ADAM10, ADH5, ADPRH, AFF4, AGFG1, AGO1, AGO2, AKAP11, AKAP13, ALG11, ALG13, ALKBH4, ALKBH5, AMIGO1, ANKRD13C, ANKRD17, ANKRD49, ANO3, ANTXR2,
AP1B1, AP4B1, APBB3, ARF3, ARHGAP35, ARK2N, ARL15, ARL5B, ARMCX3, ARPC5L, ARPP19, ASH1L, ATF4, ATF7IP, ATG9A, ATP2A2, ATP2B1, ATP5F1B, ATP6V0D1, ATP6V1D, ATP7A, ATPAF1, ATXN1L, AUTS2, BABAM2,
BAZ1A, BAZ2A, BBX, BCL2, BCL2L12, BCL7A, BEND4, BICD1, BLTP1, BLZF1, BMF, BNC2, BNIPL, BPIFA2, BRAF, BRMS1L, BRPF3, BRWD1, BRWD3, BTBD10, BTG2, BTK, BUB3, BZW2, C1orf94,
C6orf120, C7orf25, C8orf76, CAD, CALCOCO2, CAMK2G, CAMSAP2, CANX, CAPZA2, CBL, CBX6, CBY1, CCDC186, CCNB1, CCNB2, CCND2, CCNG1, CCNI, CCNT2, CCNYL1, CCT4, CD164, CD200R1, CD55, CD84,
CDC14A, CDC42SE2, CDK11B, CDK13, CDK2, CDK6, CDKN1A, CDS1, CELF1, CELF2, CHD4, CLIP1, CLIP2, CLPTM1, CLTC, CMC2, CNIH1, CNNM4, CNOT2, CNOT7, COG8, COP1, COPA, COPS2, COPS7A,
COQ10B, COX6A1, CPEB2, CPEB4, CREB5, CREBRF, CRKL, CS, CSNK1A1, CSNK1E, CSRP1, CTNNB1, CTTNBP2NL, CYB561A3, CYCS, DAZAP1, DCAF7, DCP1A, DCPS, DDHD1, DDHD2, DDX23, DDX39A, DDX3X, DENND11,
DENND5B, DERL2, DESI1, DGKD, DHX35, DICER1, DIS3, DLD, DMXL1, DNAI3, DNAJB9, DNTTIP1, DOCK8, DOK3, DPP9, DST, DTNB, DVL3, E2F2, E2F4, EEF2, EEIG1, EFR3A, EHD1, EHMT1,
EID2, EIF2B5, EIF2S2, EIF3B, EIF3D, EIF3I, EIF4ENIF1, EIF4G2, EIF5A, ELAVL1, ELF1, ELK3, ELL2, ELP3, ELP5, ENPP4, ENSG00000284292, ENTPD1, EP300, EPB41, EPB41L4A, ERCC1, ERCC3, ERH, ESYT1,
ETF1, ETFDH, ETFRF1, EVI5, EXD1, EXOSC9, EYA3, FA2H, FAM107A, FAM174A, FAM193A, FAM222B, FAM234B, FAM53C, FARP2, FBXO28, FBXO3, FBXO42, FBXO46, FBXO7, FCHSD2, FEZ1, FGF11, FHIP1A, FIBP,
FKBP11, FMNL3, FNDC3B, FOCAD, FRYL, FSTL5, FUBP1, FXR1, GAS2L3, GAS7, GATAD1, GDE1, GFPT1, GLCE, GLUD1, GM2A, GPALPP1, GPATCH8, GPR65, GPRIN3, GRB2, GRID2IP, GRPEL1, GSK3A, GSPT1,
GTF2A1, GTF2A2, GTF3C3, GTF3C4, GTPBP4, H1-5, H2AX, HACE1, HASPIN, HCFC2, HEATR1, HECTD4, HGF, HIF1A, HIGD2A, HLA-DQA1, HMBS, HMMR, HNRNPF, HNRNPH3, HNRNPK, HNRNPL, HNRNPU, HP1BP3, HSDL1,
HSP90AA1, HSP90AB1, HUWE1, HYCC2, ID2, IFIH1, IFIT5, IFNAR1, IFT140, IGF2BP2, IKZF2, IL2RB, IL6ST, ILF3, IMMT, INPP1, INSIG1, INTS6, INTS6L, IP6K2, IRF4, IRF9, ISG20L2, IST1, ITGB7,
ITM2B, JADE1, JARID2, JMY, JPH1, KARS1, KAT2B, KAT6A, KBTBD6, KDM1A, KDM4A, KDM5C, KDM6B, KHDC4, KIAA0232, KIAA1191, KIF15, KIF18A, KIF1C, KIF22, KLC1, KLC2, KLF6, KLHL15, KMT2C,
KMT2D, KMT2E, KNL1, KPNA3, KPNA5, KRAS, KYNU, LACTB2, LAMP2, LARP1, LATS1, LCOR, LDAH, LDLR, LEF1, LENG8, LGALSL, LIG3, LIMA1, LIMD2, LIN9, LITAF, LMLN, LMNB2, LNPEP,
LOC128125822, LONP2, LRRC58, LTA4H, LTN1, LUC7L3, LYRM2, MACC1, MAD2L1, MAGT1, MAP3K5, MARF1, MARK4, MAT2A, MAVS, MBTD1, MCL1, MCM6, MDM2, MED1, MED13L, MED14, MED17, MED28, MED6,
MED8, MEF2A, MEF2D, METTL5, MEX3A, MFF, MGA, MIEF1, MKNK2, MMACHC, MMUT, MOB4, MON2, MRPL51, MRTFB, MSANTD2, MSL2, MT-ATP8, MT-CO3, MT-CYB, MT-ND4L, MT-ND5, MTDH, MTF1, MTMR3,
MTO1, MTOR, MTPN, MTRR, MXD1, MYC, MYCBP2, MYO18A, MYO19, MYO1E, MYO1F, MYO3B, NACA, NARS1, NCOA7, NDRG3, NDUFA12, NDUFAF3, NDUFB5, NEDD1, NFATC2IP, NFATC3, NFKBIA, NFKBID, NINJ1,
NISCH, NKIRAS2, NKX3-1, NPTN, NREP, NRP2, NRSN2, NSD1, NUFIP2, NUMB, NUP188, NUP205, NUP43, NUP58, OAS1, OAS2, OAS3, OAZ1, OSBPL3, OSBPL9, OTOP2, OTUD4, OXSR1, PAFAH1B2, PAG1,
PAICS, PAN2, PAQR3, PAQR8, PARP1, PARP4, PARP8, PATZ1, PBX1, PBXIP1, PCBD1, PCGF3, PCMTD1, PCNP, PDE4B, PDE7A, PDP2, PEX13, PFN1, PFN2, PGAM1, PGRMC2, PHB2, PHF12, PHF3,
PIK3CA, PIK3CD, PIK3CG, PIK3R5, PINK1, PKIA, PKM, PLAA, PLAG1, PLEKHB2, PLXNB2, PNISR, POFUT2, POLDIP2, POLDIP3, PPM1B, PPP1CA, PPP1CC, PPP1R10, PPP1R3B, PPP4R3A, PPP6R1, PRDM2, PRDM4, PRIM1,
PRKAB2, PRMT5, PROK2, PROSER1, PRPF38B, PRPF8, PRRC2C, PSKH1, PSMA5, PSMG2, PTAR1, PTBP1, PTBP3, PTCD3, PTPN6, PTPRC, PURB, QSER1, RAB10, RAB11FIP1, RAB14, RAB22A, RAB5C, RAB8B, RABGAP1,
RAC1, RACK1, RAD23A, RAE1, RANBP2, RAPGEF2, RARG, RASA1, RBAK, RBBP5, RBBP8, RBM12, RBM3, RBMS2, RC3H1, REEP3, REG3A, REL, RERE, RFX3, RFX7, RGMB, RHBDF1, RHOA, RHOBTB3,
RHOC, RICTOR, RLF, RLIM, RMI1, RMND5A, RNASEH2B, RNASET2, RNF111, RNF167, RNF181, RNF227, RNF4, RNF41, RPL15, RPL22, RPLP1, RPS19, RPS20, RPS6KB1, RREB1, RSAD1, RSU1, S1PR1, SACS,
SAR1B, SASH3, SCAMP2, SCFD1, SCYL2, SDHC, SEC24B, SENP6, SEPTIN11, SEPTIN2, SEPTIN3, SEPTIN7, SERTAD2, SHANK2, SIAH2, SIK2, SKIL, SLC11A2, SLC16A7, SLC19A2, SLC25A3, SLC25A36, SLC25A38, SLC25A39, SLC2A1,
SLC35B2, SLC35F1, SLC35G1, SLC39A3, SLC39A9, SLC41A3, SLC7A6, SLC9A3, SMAD2, SMAD7, SMARCD1, SMC1A, SMG1, SMIM13, SMIM14, SNN, SNRNP27, SNX12, SNX3, SNX5, SOCS5, SOWAHC, SOX4, SPART, SPAST,
SPIN1, SPRING1, SPRY4, SPTAN1, SRCAP, SRPRA, SRPX, SRSF10, SRSF11, SRSF7, SSH2, ST6GAL1, ST6GAL2, STARD4, STAU2, STIP1, STK38, STK4, STRN3, STT3B, SULF2, SUPT16H, SWAP70, SYMPK, TANK,
TAPBP, TBCK, TBL1XR1, TCERG1, TCF3, TCF4, TCP11L1, TDRD7, TENT4A, TET2, TET3, TFAP2A, TFB1M, TFDP1, TGFBR1, TGFBR3, THOC2, THOC7, TJAP1, TMBIM6, TMCC1, TMEM102, TMEM131L, TMEM170A, TMEM184C,
TMEM185B, TMEM97, TMTC3, TNFAIP3, TNFRSF10B, TNFSF13B, TNKS2, TNPO1, TNRC6B, TOMM70, TOR1AIP1, TOR3A, TPK1, TPP2, TRAFD1, TRAM2, TRIM33, TRIM39-RPP21, TRIM44, TRIM9, TRMT5, TSC22D4, TTN, TUBA1B, TUT4,
UBA52, UBAC2, UBB, UBE2E1, UBE2H, UBE2V2, UBE2W, UBL5, UBL7, UBN2, UBXN4, UCP2, UHRF2, UMAD1, UQCR11, URGCP, USP1, USP11, USP14, USP21, USP31, USP34, USP37, USP6NL, USP8,
USP9X, UTP18, UXT, VAMP3, VASP, VCPIP1, VEZF1, VGLL4, VMA21, VPS26C, VPS37A, VPS37B, VPS39, VPS45, WAPL, WASHC3, WBP2, WDR1, WDR12, WDR44, WDR5, WNT10A, XPNPEP2, XPO7, XPR1,
XRCC6, YBX3, YEATS4, YME1L1, YRDC, YTHDF3, YWHAB, YWHAE, YWHAH, ZBTB21, ZBTB34, ZBTB39, ZBTB40, ZBTB41, ZBTB7A, ZC3H3, ZCCHC2, ZDHHC7, ZEB1, ZFAND3, ZFC3H1, ZFHX2, ZFP36L1, ZFP90, ZFP91,
ZFPM1, ZFR, ZFX, ZHX1, ZHX2, ZIK1, ZMYM3, ZMYND11, ZNF100, ZNF107, ZNF121, ZNF138, ZNF140, ZNF143, ZNF148, ZNF175, ZNF202, ZNF217, ZNF253, ZNF254, ZNF267, ZNF292, ZNF3, ZNF317, ZNF318,
ZNF37A, ZNF41, ZNF429, ZNF43, ZNF430, ZNF431, ZNF451, ZNF480, ZNF493, ZNF506, ZNF513, ZNF519, ZNF546, ZNF548, ZNF562, ZNF567, ZNF605, ZNF626, ZNF644, ZNF66, ZNF676, ZNF678, ZNF680, ZNF708, ZNF714,
ZNF721, ZNF724, ZNF726, ZNF736, ZNF746, ZNF765, ZNF805, ZNF827, ZNF85, ZNF91, ZNF92, ZNF93, ZWILCH, ZWINT

Targets supported by PAR-CLIP, qCLASH (6):
ASXL2, GNAI3, HIC1, CYTH1, UBR4, ZIC2

Targets supported by qCLASH (48):
ACTR2, BCKDHA, BHLHE40, CHERP, COPRS, CREB3L2, CREBBP, DCTN2, DOCK2, EIF4B, ENSG00000285238, ERO1A, EWSR1, FOSL1, FOSL2, FTL, GAPDH, GCLM, GNAI2, H2BC12, HMGA2, IGBP1, KANSL3, KMT2B, MRPL45,
MVB12B, NCAPD2, NUTM2D, PANK3, PAX8, POLR1A, PPIF, PPME1, PPRC1, PRDX5, SDC2, SMARCA5, SMG5, SNTA1, SYNGR2, TGFB1I1, TGM2, TIMP2, TSC22D2, TUBG1, UBE2Q1, UNC13D, USP28
